Relations of Homo sapiens WBP2 in MSigDB transcription factor motif sets, through Pathway Commons

WBP2 has its expression controlled by FOXA1; FOXO4; MYC; MYCN; MYOD1; TCF3; ZEB1.